GO term: cullin-RING ubiquitin ligase complex
Species: Saccharomyces cerevisiae S288C
Database: Gene Ontology annotations
Description: Any ubiquitin ligase complex in which the catalytic core consists of a member of the cullin family and a RING domain protein; the core is associated with one or more additional proteins that confer substrate specificity.
Identifier: GO:0031461
Synonyms: CRL complex; cullin complex
Parent terms: is a ubiquitin ligase complex
Child terms with annotated genes: anaphase-promoting complex (16); SCF ubiquitin ligase complex (21); Cul3-RING ubiquitin ligase complex (7); Cul8-RING ubiquitin ligase complex (8)
Aspect: cellular component
Evidence codes: IBA biological aspect of ancestor; IEA electronic annotation

Genes annotated directly (3):
- HRT1 (SCF ubiquitin ligase complex subunit HRT1): part of, IBA
- CDC53 (cullin CDC53): part of, IEA
- CUL3 (cullin CUL3): part of, IEA

Further genes annotated to more specific terms (45):
APC4 ELC1 CDC26 UFO1 RAD7 MDM30 APC11 MMS22 CDH1 RTT101 AMA1 SAF1 CDC34 DIA2 MFB1 SKP1 UCC1 MMS1 GRR1 HRT3 RAD16 CTF4 SWM1 ORC5 CDC16
LUG1 MET30 MND2 APC1 APC2 ESC2 DAS1 CDC4 RTT107 CKS1 YDR131C CDC23 DOC1 CDC20 SKP2 ELA1 CDC27 APC9 APC5 PFU1
